GOBP_FATTY_ACID_DERIVATIVE_BIOSYNTHETIC_PROCESS
Homo sapiens, MSigDB 2026.2.Hs, GO biological process

fatty acid derivative biosynthetic process

Exact source: GO:1901570

Members (54):
AACS ACACA ACAT1 ACSBG1 ACSBG2 ACSF3 ACSL1 ACSL3 ACSL4 ACSL5 ACSL6 ACSS3 ALOX12 ALOX15 ALOX15B ALOX5 AWAT1 AWAT2 CBR4 ELOVL1 ELOVL2 ELOVL3 ELOVL4 ELOVL5 ELOVL6
ELOVL7 FAR1 FAR2 FASN GCDH GGT1 GGT2P GGT3P GGT5 GGT6 GGT7 GGTA1 GGTLC1 GGTLC2 GGTLC3 GLYATL2 HACD1 HACD2 HMGCL HMGCLL1 HMGCS2 HPGD HSD17B12 HTD2 PAM
PPT1 PPT2 SLC27A2 TECR
